Organism: Homo sapiens
Source: Harmonizome dataset GO Biological Process Annotations 2023
Set type: biological process
Association: gene-biological process associations from curated gene annotations
Measurement: association by literature curation

Genes (74):
- ABCB11 (ATP binding cassette subfamily B member 11)
- ABCB4 (ATP binding cassette subfamily B member 4)
- ABCC11 (ATP binding cassette subfamily C member 11)
- ABCC2 (ATP binding cassette subfamily C member 2)
- ABCC3 (ATP binding cassette subfamily C member 3)
- ABCC4 (ATP binding cassette subfamily C member 4 (PEL blood group))
- ABCD3 (ATP binding cassette subfamily D member 3)
- ABCG2 (ATP binding cassette subfamily G member 2 (JR blood group))
- ACSL1 (acyl-CoA synthetase long chain family member 1)
- AKR1C1 (aldo-keto reductase family 1 member C1)
- AKR1C4 (aldo-keto reductase family 1 member C4)
- ARID4A (AT-rich interaction domain 4A)
- ATP8B1 (ATPase phospholipid transporting 8B1)
- CEACAM1 (CEA cell adhesion molecule 1)
- CRABP1 (cellular retinoic acid binding protein 1)
- CRABP2 (cellular retinoic acid binding protein 2)
- FABP1 (fatty acid binding protein 1)
- FABP12 (fatty acid binding protein 12)
- FABP2 (fatty acid binding protein 2)
- FABP4 (fatty acid binding protein 4)
- FABP5 (fatty acid binding protein 5)
- FABP5P3 (fatty acid binding protein 5 pseudogene 3)
- FABP6 (fatty acid binding protein 6)
- FABP7 (fatty acid binding protein 7)
- GOT2 (glutamic-oxaloacetic transaminase 2)
- KDM5A (lysine demethylase 5A)
- LYPLA1 (lysophospholipase 1)
- MFSD2A (MFSD2 lysolipid transporter A, lysophospholipid)
- NHERF1 (NHERF family PDZ scaffold protein 1)
- PMP2 (peripheral myelin protein 2)
- PPARD (peroxisome proliferator activated receptor delta)
- RBP7 (retinol binding protein 7)
- SLC10A1 (solute carrier family 10 member 1)
- SLC10A2 (solute carrier family 10 member 2)
- SLC10A3 (solute carrier family 10 member 3)
- SLC10A4 (solute carrier family 10 member 4)
- SLC10A5 (solute carrier family 10 member 5)
- SLC10A6 (solute carrier family 10 member 6)
- SLC16A1 (solute carrier family 16 member 1)
- SLC16A11 (solute carrier family 16 member 11)
- SLC16A12 (solute carrier family 16 member 12)
- SLC16A13 (solute carrier family 16 member 13)
- SLC16A14 (solute carrier family 16 member 14)
- SLC16A2 (solute carrier family 16 member 2)
- SLC16A3 (solute carrier family 16 member 3)
- SLC16A4 (solute carrier family 16 member 4)
- SLC16A5 (solute carrier family 16 member 5)
- SLC16A6 (solute carrier family 16 member 6)
- SLC16A7 (solute carrier family 16 member 7)
- SLC16A8 (solute carrier family 16 member 8)
- SLC16A9 (solute carrier family 16 member 9)
- SLC22A13 (solute carrier family 22 member 13)
- SLC25A17 (solute carrier family 25 member 17)
- SLC26A6 (solute carrier family 26 member 6)
- SLC27A1 (solute carrier family 27 member 1)
- SLC27A3 (solute carrier family 27 member 3)
- SLC27A4 (solute carrier family 27 member 4)
- SLC27A5 (solute carrier family 27 member 5)
- SLC51A (solute carrier family 51 member A)
- SLC51B (SLC51 subunit beta)
- SLC5A12 (solute carrier family 5 member 12)
- SLC5A6 (solute carrier family 5 member 6)
- SLC5A8 (solute carrier family 5 member 8)
- SLC6A11 (solute carrier family 6 member 11)
- SLC6A12 (solute carrier family 6 member 12)
- SLC6A13 (solute carrier family 6 member 13)
- SLC6A8 (solute carrier family 6 member 8)
- SLCO1A2 (solute carrier organic anion transporter family member 1A2)
- SLCO1B1 (solute carrier organic anion transporter family member 1B1)
- SLCO1B3 (solute carrier organic anion transporter family member 1B3)
- SLCO1C1 (solute carrier organic anion transporter family member 1C1)
- SLCO2B1 (solute carrier organic anion transporter family member 2B1)
- TSPO2 (translocator protein 2)
- UGT1A6 (UDP glucuronosyltransferase family 1 member A6)

Gene set: monocarboxylic acid transport
The directed movement of monocarboxylic acids into, out of or within a cell, or between cells, by means of some agent such as a transporter or pore. (Gene Ontology, GO_0015718)
Link: http://amigo.geneontology.org/amigo/term/GO_0015718
